Organism: Homo sapiens
Source: miEAA, miRWalk GO mature

microRNAs (23):
hsa-miR-615-3p, hsa-miR-484, hsa-miR-375-3p, hsa-miR-28-5p, hsa-miR-130b-3p, hsa-miR-125b-5p, hsa-miR-590-3p, hsa-let-7a-5p, hsa-miR-17-5p, hsa-miR-151a-3p, hsa-miR-320a-3p, hsa-miR-30e-5p, hsa-miR-32-5p, hsa-miR-10b-5p, hsa-miR-27b-3p, hsa-miR-128-3p, hsa-miR-34a-5p, hsa-miR-320b, hsa-miR-26b-5p, hsa-miR-19b-3p, hsa-miR-1-3p, hsa-miR-186-5p, hsa-miR-27a-3p

microRNA set: GO0018027 peptidyl lysine dimethylation
